Organism: Canis lupus familiaris
Source: Gene Ontology annotations
Aspect: biological process
Evidence codes: IEA electronic annotation

Genes annotated directly (1):
- IL1B (interleukin 1 beta): involved in, IEA

Further genes annotated to more specific terms (2):
- HIP1 (huntingtin interacting protein 1)
- HIP1R (huntingtin interacting protein 1 related)

GO term: positive regulation of platelet-derived growth factor receptor signaling pathway
Any process that increases the frequency, rate or extent of the platelet-derived growth factor receptor signaling pathway.
Identifier: GO:0010641
Synonyms: positive regulation of platelet-derived growth factor receptor signalling pathway
Parent terms: is a positive regulation of signal transduction; is a regulation of platelet-derived growth factor receptor signaling pathway
Regulates: positively regulates platelet-derived growth factor receptor signaling pathway
Child terms with annotated genes: positive regulation of platelet-derived growth factor receptor-beta signaling pathway (2)
